Set: cyclin-dependent protein kinase activating kinase holoenzyme complex
Species: Homo sapiens
Database: Harmonizome dataset COMPARTMENTS Text-mining Protein Localization Evidence Scores
Description: A cyclin-dependent kinase activating kinase complex capable of activating cyclin-dependent kinases by threonine phosphorylation, thus regulating cell cycle progression. consists of a kinase, cyclin and optional assembly factors, in human CDK7, CCNH and MNAT1. CAK activity is itself regulated throughout the cell cycle by T-loop phosphorylation of its kinase component (CDK7 in human). Phosphorylation of serine residues during mitosis inactivates the enzyme. Also capable of CAK phosphorylating the carboxyl-terminal domain (CTD) of RNA polymerase II and other transcription activating proteins, as part of the general transcription factor TFIIH. (Gene Ontology, GO_0019907)
Set type: cellular component
Association: protein-cellular component associations from automated text-mining of biomedical literature
Measurement: association by text-mining

Genes (20):
- CCNH (cyclin H)
- CDK7 (cyclin dependent kinase 7)
- ERCC2 (ERCC excision repair 2, TFIIH core complex helicase subunit)
- GTF2E1 (general transcription factor IIE subunit 1)
- GTF2H4 (general transcription factor IIH subunit 4)
- MNAT1 (MNAT1 component of CDK activating kinase)
- GTF2H5 (general transcription factor IIH subunit 5)
- CDK2 (cyclin dependent kinase 2)
- KLF9 (KLF transcription factor 9)
- RARG (retinoic acid receptor gamma)
- CCNC (cyclin C)
- CDK8 (cyclin dependent kinase 8)
- MTA1 (metastasis associated 1)
- JUND (JunD proto-oncogene, AP-1 transcription factor subunit)
- NR5A1 (nuclear receptor subfamily 5 group A member 1)
- IMMT (inner membrane mitochondrial protein)
- HDAC2 (histone deacetylase 2)
- CNTLN (centlein)
- RARS1 (arginyl-tRNA synthetase 1)
- MCM7 (minichromosome maintenance complex component 7)
